Organism: Sus scrofa
Source: Gene Ontology annotations
Aspect: molecular function
Evidence codes: IEA electronic annotation

Genes annotated directly (1):
- ING3 (inhibitor of growth family member 3): enables, IEA

Genes annotated directly: contributes to, IEA (5):
ACRBP, BRD1, BRPF3, JADE1, MEAF6

GO term: histone H4K5 acetyltransferase activity
Catalysis of the reaction: acetyl-CoA + histone H4 L-lysine (position 5) = CoA + histone H4 N6-acetyl-L-lysine (position 5).
Identifier: GO:0043995
Synonyms: histone acetylase activity (H4-K5 specific); histone acetyltransferase activity (H4-K5 specific); histone lysine N-acetyltransferase activity (H4-K5 specific)
Parent terms: is a histone H4 acetyltransferase activity
